microRNA: rno-miR-679
Species: Rattus norvegicus
Database: miRDB v6.0
Method: targets predicted by MirTarget, scored from 50 to 100; a score above 80 is most likely real

Predicted targets, score 80 to 90 (13):
Ppp1r2, Exd1, Akirin1, Ccm2, Smc2, Zfp418, Wasf1, Abracl, Tbc1d25, Nceh1, Zmynd11, Kat6a, Clic5

Predicted targets, score 90 to 100 (2):
Slain1 Fkbp4
